Organism: Homo sapiens
Source: Enrichr library GO Molecular Function 2026
Set type: genes annotated to a Gene Ontology molecular function
Resource: http://www.geneontology.org/

Genes (86):
ACP4, ACVR1, ALKAL1, ALKAL2, ANGPT1, ANGPT2, ANGPT4, ARHGEF16, BANK1, BLNK, BMPR2, CASS4, CBL, CBLB, CBLC, CD247, CD4, CDH5, CEACAM1, CEACAM20, CEACAM3, CEACAM4, CEACAM7, CLASP2, CPNE3,
CRK, CRKL, DGKQ, DOCK4, DUSP22, DUSP3, ELMO2, EPHA4, ERBB2, FIZ1, FLT3LG, GAS6, GFRAL, GHR, GP6, GPRC5B, GPX1, GRAPL, GRB14, GRM5, HSP90AA1, HYAL2, ITGAX, ITGB1, KHDRBS1,
LRP4, MAP3K7, MST1, NCK1, NCK2, NEDD9, NOX4, NRG1, NRG3, PCNA, PHYHIP, PIK3R2, PITPNM1, PITPNM2, PITPNM3, PLCG2, PRR7, PTPN1, PTPN11, PTPN14, PTPN2, RACK1, RNF41, SH2B3, SHC1,
SHC2, SHC3, SHC4, SIRPA, SOCS5, SQSTM1, TJP2, TOB1, TP53, TREM2, TRIM6

Set: Protein Tyrosine Kinase Binding (GO:1990782)
